# Abnormal Bile Salt Homeostasis MP:0005365

Organism: Mus musculus
Source: Enrichr library MGI Mammalian Phenotype Level 4 2024
Set type: genes associated with a phenotype
Resource: http://www.informatics.jax.org/

Genes (24):
Abcc3, Cckar, Cyp27a1, Cyp7a1, Cyp8b1, Cyth3, Fabp6, Gpbar1, Hsd3b7, Klb, Ncoa6, Nr0b2, Nr1d1, Nr1h3, Nr1h4, Nr5a2, Pex10, Pnlip, Pon3, Slc10a1, Slc10a2, Slc51a, Slco3a1, Stard10
